Organism: Homo sapiens
Source: Enrichr library Rare Diseases GeneRIF ARCHS4 Predictions
Set type: genes associated with a disease
Resource: https://www.ncbi.nlm.nih.gov/gene/about-generif

Genes (200):
KIRREL1, FBN3, TSPAN18, NID1, PKDCC, PTPN13, FSCN1, DENND2B, MPDZ, ADAMTS7, FSTL1, IGF2BP3, MARCKSL1, GTF3C1, TEAD3, SPINDOC, GAS1, OBSL1, EPHB4, EP400, EFNB2, DVL3, CDH24, MTA1, TENM3,
SMAD6, ZFTA, GLI2, B4GALNT4, CDK16, NXN, SYNGAP1, PTPN14, DAB2IP, SH3PXD2B, RASSF8, WWC2, SFRP1, FGFR1, CNOT12, SMO, TEAD1, IGF2BP2, CHST3, ALDH7A1, TICRR, PXDN, SEMA6A, NFATC4, NCOR2,
ZIC5, HIP1, IGF2BP1, TNPO2, COL4A2, TNRC6A, PIK3R2, LIFR, MDK, VANGL2, FERMT2, LZTS2, KIF26A, HERC2, RCN1, PRR12, CHD4, NAV2, GLI3, CTB-50L17.10, SMARCD1, SERPINH1, ATN1, PTPRG, LAMB1,
CDC42BPB, ARHGEF40, FZD7, AFF4, ZNF423, CHD7, LAMC1, ZNF703, PTPRS, ZC3H7B, PTMS, KCTD15, ZNF358, CDC42EP1, DBN1, ERF, IGFBP2, PCGF2, CBX2, NYNRIN, TJP1, PLXNB1, KHSRP, TTYH3, FKBP10,
PHLDB1, TEAD2, KDELR1, ADGRL1, METRN, ABL1, NOTCH3, ILF3, GREB1L, FMNL2, CHPF, RAB11FIP3, DLG5, SFRP2, LRRN1, LLGL1, SYDE1, MAP4K4, ARHGAP35, SRCAP, COL4A5, ITGB5, PRRC2B, AMOTL1, ZCCHC14,
LAMB2, FGD1, CACHD1, PLXNA1, TBC1D16, LRP6, ADGRL2, AGAP1, SH3PXD2A, LGR4, ZNF219, IL17RD, NINL, B4GALT2, FAM171A2, DDR1, SALL2, GPR107, EVC, NEO1, ZNF629, BCAR1, PTOV1, EXTL3, PRRC2A,
ARVCF, SELENON, PCDHGC3, DPYSL3, SLC12A4, DOCK1, PTK7, KIF7, MEGF8, NLGN2, DCHS1, GPC1, SALL1, SH3BP4, FRAS1, GPT2, ZNF618, SOX12, PLCG1, DYNC1H1, HCFC1, HNRNPA0, ARHGEF17, DAG1, MYH10,
RCOR2, ZBTB12, CECR2, CSNK1E, EFS, NT5DC2, TRIO, COL18A1, COL27A1, BCL9, RGMA, SIX5, MTCL2, WIZ, SMARCA4, CD276, ARHGEF10, UBFD1, FZD2, AFDN, FBXL19, LRIG1, EPB41L2, CELSR3, YAP1

Gene list: Anophthalmia or microphthalmia retinal dystrophy and/or myopia associated with brain anomalies
